Organism: Homo sapiens
Source: Harmonizome dataset Sanger Dependency Map Cancer Cell Line Proteomics
Set type: cell line
Association: gene-cell line associations by differential expression of genes across cell lines
Measurement: protein expression by mass spectrometry

Higher abundance (99):
ABCF2, ABHD16A, ACE, ACOT7, ACY3, ADRM1, AGTPBP1, ANPEP, AP1S2, BOP1, CD274, CDC20, CDK5RAP1, CERS2, COLGALT1, CTNNBL1, CTSC, DCAF13, DDB1, DDX5, DHPS, DHX30, DNMT1, EEF1G, EIF4G2,
EIF6, ELAC2, EPHA2, ESF1, EXOSC2, EXOSC4, EXOSC6, EXOSC7, EXOSC9, FIGNL1, GNL3, GOLGA1, HMGA2, HSD17B11, HSPA2, IFRD2, IMPDH1, INTS10, JAG1, KIF20A, KPNA7, KRT75, LNPEP, LOC101929355, MET,
MTFR2, NEDE, NFIB, NOL11, NOL4L, NOP56, NRAS, NSA2, NUP188, NVL, PALMD, PLOD3, PNPT1, POFUT1, POLR2E, POLR2L, PRKCSH, PROCR, PSMD12, PSME4, PTCD1, PUS7, PYCR2, PYGB, RAE1,
RBM28, RPL7L1, RRP8, RRP9, RTCA, S100A2, SDHA, SLC12A9, STAT2, TFB2M, TLK2, TMX3, TOMM34, TRIP13, TRIP6, TRMT1, UBE2C, UCHL5, VPS13A, WDR12, WDR74, XRN2, ZFAND1, ZNF800

Lower abundance (98):
AAGAB, ABLIM3, ACAT1, ADD3, ARFGEF1, ARG2, ARHGAP12, ARK2N, ARPP19, BABAM1, BACC1, BDH1, CCDC71, CDH5, CDK13, CHD3, CIP2A, CKAP2, CLN6, CLPP, CNOT8, CNPY4, COPRS, COX6A1, CSTF2T,
DENND2A, DGKZ, DHRS11, DLAT, DNAJC5, DOCK9, DPP10, EHD3, ESRP1, EXD2, FARP2, FBLN2, FURIN, GYS1, HAUS1, HERC4, HMGN1, HMGN4, HYPK, IFT20, IFT27, IRS2, KIF18A, L3HYPDH, LAMTOR2,
LAMTOR5, LARP7, MCL1, MMAB, MPDZ, MTFMT, NAA16, NKPD1, NOAZFP, NRBF2, OLFM4, PER1, PET117, PFKL, PIP4K2B, PM20D2, PPP2CB, PROM2, PRTFDC1, PSMD10, RAB12, RAPGEF2, RB1CC1, RBM7, RFX1,
RNF169, RPL36AL, SAP130, SATB2, SBNO1, SFXN4, SLC6A3, SMAD2, SMAP2, SNAP25, SRSF2, STRN4, STX8, TRAFD1, UBAC2, UBE2E1, VAMP5, VAMP8, VAV2, YIPF1, ZC3H8, ZFYVE19, ZW10

Gene list: ONS-76
Link: https://cellmodelpassports.sanger.ac.uk/passports/SIDM00567
